Anaplasia
Homo sapiens, Enrichr library DisGeNET

Set type: genes associated with a disease
Resource: https://www.disgenet.org

Genes (282):
ABCG2 ACSL5 ACTG2 ACVRL1 ADAM15 ADAMTSL4 ADGRE5 AFP AKT1 ALB ALOX12 ALPK2 ANGPT1 ANGPT2 APP AR AXIN2 AZGP1 B3GNT6 BAP1 BCL2 BHLHA15 BMI1 BMP2 BNC1
BRAF BRCA1 BRD4 BSG BTG3 CA9 CALD1 CALR CAV1 CCDC6 CCL2 CCN2 CCND1 CD177 CD24 CD44 CDH1 CDK4 CDKN1B CDKN2A CDX1 CEACAM3 CEACAM5 CEACAM7 CFTR
CKAP4 CLDN1 CLDN7 CMA1 CNN1 CNTF COMMD3-BMI1 COMT DCN DCTN6 DCUN1D1 DDC DES DICER1 DIO1 DKK3 DNAH8 DNMT1 DUSP1 DYM EBAG9 EGF EGFR ENG ENO2
ENTPD5 EPHB2 EPHB4 ERBB2 ERBB3 EREG ERG ESR1 ESR2 ETS1 EZH2 F9 FASLG FGF1 FGF13 FGF2 FGFR1 FHL2 FOSB FOXC1 FOXC2 FOXE1 FOXO1 FXYD3 G3BP1
GATA6 GATD3 GATD3B GFAP GJB2 GNRH1 GPR39 GRPR GSK3A GSTK1 HES1 HEY2 HGF HHEX HIF1A HNF4A HNRNPA2B1 HOXB7 HPSE ICAM1 ID1 ID4 IFI27 IGF1R IGF2
IGFBP2 IHG1 IL1B INSL3 INSRR JUN KIT KITLG KLF4 KLF5 KLK3 KPNA2 KRT18 KRT20 KRT7 KRT8 LDB1 LGR5 LIAT1 LMO4 LPA MAOA MAP2K7 MAPK1 MAPK14
MC2R MIB1 MIR204 MIR205 MIR210 MIR375 MIR424 MITF MKI67 MMP1 MMP12 MMP19 MMP26 MMP9 MPIG6B MUC1 MUC5B MUM1 MYC MYCN NCOA1 NCOA3 NES NF1 NFE2L2
NKX2-1 NOG NOTCH1 NOTCH2 NPEPPS NRG1 NRP1 NTS NUP88 OIT3 ONECUT1 OSM PAPPA PAX5 PIK3CA PKD1 PLAAT4 PLAG1 PLK1 POLD2 POU5F1 PPARG PROM1 PROS1 PROX1
PSAT1 PSG2 PSMD10 PSMD9 PTCH1 PTEN PTHLH PTOV1 QRSL1 RAC1 RAD51 RAF1 RAI2 RBPMS2 RECQL5 RET RIGI ROBO3 RPE65 S100A7 SDC1 SENP6 SERPINA1 SERPINA3 SERPINA6
SERPINE1 SHBG SKP2 SLC5A5 SLCO6A1 SMAD1 SMAD2 SMARCA1 SMARCA4 SMARCB1 SMUG1 SNAI1 SOCS3 SOX2 SOX9 SPDEF SPINT1 SPP1 SRC STAR SULT1C2 TAB2 TAGLN TAS2R38 TCF7
TEK TERT TET2 TGFA TGFB1 THG1L THY1 TICAM2 TJP1 TMED7 TMED7-TICAM2 TMPRSS11D TMPRSS2 TNC TNFRSF8 TP53 TP63 TSHR TTF1 TYR UVRAG VDR VEGFA VIM WNT3A
WT1 XIAP XRCC4 ZC3H12A ZEB1 ZHX2 ZNRD2
